Organism: Candida parapsilosis CDC317
Source: Gene Ontology annotations
Aspect: biological process
Evidence codes: IEA electronic annotation

Genes annotated directly (1):
- SAC6 (fimbrin): acts upstream of or within, IEA

Further genes annotated to more specific terms (10):
- RVS161 (amphiphysin-like protein)
- IQG1 (Iqg1p)
- CPAR2_400520 (F-actin-capping protein subunit beta)
- CPAR2_803250 (uncharacterized protein)
- MLC1 (Mlc1p)
- WAL1 (actin-binding protein)
- TPM2 (tropomyosin)
- CDC14 (phosphoprotein phosphatase)
- COF1 (cofilin)
- CPAR2_206890 (uncharacterized protein)

GO term: actomyosin contractile ring organization
A process which results in the assembly, arrangement of constituent parts, or disassembly of an actomyosin contractile ring.
Identifier: GO:0044837
Synonyms: cytokinesis, actomyosin contractile ring organization
Parent terms: is a cell cycle process; is a cortical actin cytoskeleton organization; is a actomyosin structure organization; part of cytoskeleton-dependent cytokinesis
Child terms with annotated genes: actomyosin contractile ring assembly (7); actomyosin contractile ring contraction (4); actomyosin contractile ring maturation (1)
